Organism: Gallus gallus
Source: Gene Ontology annotations
Aspect: biological process
Evidence codes: IEA electronic annotation

Genes annotated directly: involved in, IEA (4):
- FAIM2 (Fas apoptotic inhibitory molecule 2)
- HSPA5 (heat shock 70kDa protein 5 (glucose-regulated protein, 78kDa))
- SEZ6L (seizure related 6 homolog like)
- UQCRQ (ubiquinol-cytochrome c reductase complex III subunit VII)

Further genes annotated to more specific terms (7):
- AGTPBP1 (ATP/GTP binding protein 1)
- CEND1 (cell cycle exit and neuronal differentiation 1)
- DLL1 (delta like canonical Notch ligand 1)
- FOXP2 (forkhead box P2)
- KIF14 (kinesin family member 14)
- LHX1 (LIM homeobox 1)
- WHRN (whirlin)

GO term: cerebellar Purkinje cell layer development
The process whose specific outcome is the progression of the cerebellar Purkinje cell layer over time, from its formation to the mature structure. The Purkinje cell layer lies just underneath the molecular layer of the cerebellar cortex. It contains the neuronal cell bodies of the Purkinje cells that are arranged side by side in a single layer. Candelabrum interneurons are vertically oriented between the Purkinje cells. Purkinje neurons are inhibitory and provide the output of the cerebellar cortex through axons that project into the white matter. Extensive dendritic trees from the Purkinje cells extend upward in a single plane into the molecular layer where they synapse with parallel fibers of granule cells.
Identifier: GO:0021680
Parent terms: is a animal gross anatomical part developmental process; part of cerebellar cortex development
Child terms with annotated genes: cerebellar Purkinje cell layer morphogenesis (8)
